Organism: Aspergillus nidulans FGSC A4
Source: Gene Ontology annotations
Aspect: cellular component
Evidence codes: IBA biological aspect of ancestor; IEA electronic annotation; ISS sequence or structural similarity

Genes annotated directly (4):
- rad5: located in, ISS
- pob3: located in, IEA; ISS
- spt6 (chromatin-remodeling histone chaperone SPT6): located in, IEA; ISS
- esa1: located in, IEA; ISS

Genes annotated directly: located in, IEA (46):
- ANIA_04764 (putative histone-lysine N-methyltransferase (Ash1))
- ANIA_07831 (uncharacterized protein)
- ANIA_01237 (recombinase RAD51)
- htaA
- htz1 (histone H2AZ)
- set9
- ANIA_06896 (BRCT domain protein)
- ANIA_04936 (protein prp4)
- spt16 (chromatin-remodeling protein SPT16)
- ANIA_07846 (uncharacterized protein)
- hhtA (histone H3)
- ANIA_05899 (condensin subunit SMC2)
- ANIA_03653 (bifunctional ATP-dependent DNA helicase/ssDNA endodeoxyribonuclease DNA2)
- ANIA_08055 (putative RNA binding protein (Arp))
- rtt106 (protein rtt106)
- set2 (SET and WW domain protein)
- ANIA_02963 (cohesin subunit SMC1)
- ANIA_02143 (cohesin subunit IRR1)
- hhfB
- ANIA_00253 (DNA topoisomerase 1)
- nhp6 (high-mobility group nucleosome-binding protein hmbA)
- ANIA_10191 (chromatin segregase YTA7)
- ANIA_03619 (MRX complex DNA-binding subunit)
- ANIA_08056 (condensin subunit YCG1)
- ANIA_05516 (putative meiosis specific protein Hop1)
- ANIA_08259 (putative meiosis-specific topoisomerase Spo11)
- ANIA_04710 (Smc5-Smc6 complex subunit NSE4)
- ANIA_04399 (E2 SUMO-conjugating protein UBC9)
- ANIA_00556 (MRX complex nuclease subunit)
- clrD (protein clrD)
- swc4
- set1 (histone methyltransferase SET1)
- sudA
- sgo1
- smc4 (condensin subunit SMC4)
- ANIA_01905 (protein hepA)
- ANIA_00348 (putative Chromo domain protein Chp1p)
- ANIA_10415 (DNA repair protein SMC6)
- ANIA_10822 (uncharacterized protein)
- ANIA_06554 (histone H3 family protein)
- ANIA_04752 (uncharacterized protein)
- htbA
- ANIA_04265 (condensin subunit BRN1)
- hhoA
- hhfA
- ANIA_03451 (condensin subunit YCS4)

Genes annotated directly: is active in, IBA (6):
- ANIA_02087 (protein musN)
- ANIA_04432 (putative RecQ family helicase RecQ)
- ANIA_05406 (DNA topoisomerase 2)
- ANIA_05092 (uncharacterized protein)
- atrA (protein kinase MEC1)
- tel1

Further genes annotated to more specific terms (291):
ANIA_03178, ANIA_00292, ANIA_01004, ANIA_08205, ANIA_03926, ANIA_04804, ino80, hosA, ANIA_00228, psf2, ANIA_06300, ANIA_06015, ANIA_00960, ANIA_10072, ANIA_05973, pol2, ANIA_01219, ANIA_05570, ANIA_02160, ANIA_02769, ANIA_11344, ANIA_06240, pacG, ANIA_07578, ANIA_06217,
ANIA_06517, ANIA_11113, ANIA_01453, cbfA, ANIA_01398, nap1, schA, ANIA_06977, ANIA_09100, epl1, ANIA_00809, ANIA_02214, ANIA_04996, ANIA_00430, ANIA_04670, ANIA_02213, ANIA_03946, ANIA_02141, ANIA_04678, bud32, ANIA_07465, ANIA_00321, ANIA_09126, ANIA_03689, ANIA_01024,
bimG, ANIA_09538, chl1, ANIA_05911, ANIA_00486, ANIA_10089, ANIA_08357, ANIA_03620, ANIA_06252, ANIA_02686, ANIA_08076, ANIA_08742, ANIA_05583, spt5, ANIA_02927, ANIA_05892, spc24, ANIA_06728, ANIA_06284, ANIA_02373, ANIA_01977, ANIA_02278, ANIA_04085, ANIA_08170, ANIA_04961,
ANIA_08232, ANIA_09435, ANIA_05659, ANIA_07439, ANIA_00715, AN10560, ANIA_03710, ANIA_00696, AN1226, ANIA_07723, ANIA_01217, ANIA_07994, ANIA_01188, ANIA_06616, ANIA_10643, ANIA_08719, ANIA_06675, plkA, ANIA_01997, pif1, ANIA_08187, ANIA_07759, ANIA_06827, ANIA_05735, ANIA_08064,
ANIA_05643, ANIA_03637, ANIA_02511, ANIA_08735, cyp6, ANIA_05992, slx4, ANIA_02871, ANIA_02491, ANIA_01690, kin28, ANIA_02969, ANIA_04894, ANIA_06303, LSM3, AN3737, ANIA_01645, ANIA_04959, ANIA_03062, yaf9, ANIA_06905, rpdA, ANIA_04013, rvb2, ANIA_05099,
ANIA_08002, ANIA_02973, ANIA_10336, ANIA_02485, ANIA_06054, skpA, ANIA_01207, ANIA_00854, ANIA_06600, nuf2, ANIA_00872, ANIA_05640, hapE, ANIA_01546, ndc80, ANIA_08208, hir1, ANIA_00326, ANIA_05115, ANIA_01956, ANIA_10497, ANIA_07297, rpnL, ANIA_10635, ANIA_03693,
arp6, ANIA_08211, ANIA_06070, arp4, sld5, rpt3, ANIA_07905, ANIA_03812, ANIA_01929, spc25, alpA, ANIA_00719, ANIA_00333, ANIA_07170, ANIA_07048, ANIA_02487, nudE, ANIA_05494, ANIA_04835, ANIA_04239, ANIA_00154, ANIA_10470, ANIA_10240, ANIA_00668, ANIA_03448,
ANIA_04720, ANIA_09467, mus81, ANIA_10408, ANIA_03668, ANIA_03450, ANIA_01340, ANIA_01026, ANIA_00260, psf3, ANIA_10755, ANIA_00582, ANIA_07661, ANIA_06260, eaf1, ANIA_07118, npl4, aof2, ANIA_10181, amdX, pfs2, fpr4, radC, ANIA_08876, ANIA_02088,
rrd1, ANIA_10855, swr1, ANIA_10043, ku80, gcnE, ANIA_04797, acnA, ANIA_01504, ANIA_02768, klpA, ANIA_07308, ANIA_10253, ANIA_06733, ANIA_10325, ANIA_07296, ANIA_09399, ANIA_04497, ANIA_03187, ANIA_01435, ANIA_04612, ANIA_05881, dot1, rvb1, spt4,
ANIA_01060, ANIA_06044, ANIA_03033, ANIA_02270, ANIA_03753, ANIA_01011, AN10449, ANIA_02446, ANIA_05815, ANIA_01221, ANIA_00143, ANIA_07475, ANIA_04161, ANIA_07423, clf1, ANIA_10406, ANIA_02095, ANIA_02439, asf1, psf1, ANIA_07300, ANIA_07325, uvsJ, ANIA_04694, ANIA_01906,
ANIA_02886, ku70, ANIA_00794, ANIA_01660, ANIA_00596, rscE, ANIA_10322, ANIA_11212, ANIA_08263, ANIA_03071, ANIA_04320, ANIA_06574, ANIA_01375, ANIA_09092, ANIA_11250, ANIA_02905, slx1, ANIA_01255, hdaA, eaf3, ANIA_06553, ANIA_03909, hxnR, ANIA_05431, ANIA_05966,
ANIA_08236, adaB, ANIA_10953, ANIA_00083, ANIA_02857, ANIA_00276, ANIA_00440, ANIA_04555, ANIA_01447, tof1, ANIA_01984, cdcA, ANIA_03834, ANIA_02935, ANIA_03446, ANIA_10524

GO term: chromosome
A structure composed of a very long molecule of DNA and associated proteins (e.g. histones) that carries hereditary information.
Identifier: GO:0005694
Parent terms: is a intracellular membraneless organelle
Child terms with annotated genes: nuclear chromosome (84); mitochondrial chromosome (2); chromatin (193); condensed chromosome (64); condensin complex (6); origin recognition complex (5); replication fork (35); cohesin complex (5); Rad17 RFC-like complex (5); Ctf18 RFC-like complex (6); Elg1 RFC-like complex (4); RecQ family helicase-topoisomerase III complex (1); Lsd1/2 complex (1); site of DNA damage (21); chromosomal region (92)
